Organism: Homo sapiens
Source: Harmonizome dataset Virus MINT Protein-Viral Protein Interactions
Set type: viral protein
Association: protein-viral protein associations from curated protein interaction studies
Measurement: association by literature curation

Genes (21):
- ACTN1 (actinin alpha 1)
- BAG6 (BAG cochaperone 6)
- CASKIN2 (CASK interacting protein 2)
- DKK3 (dickkopf Wnt signaling pathway inhibitor 3)
- EFEMP1 (EGF-like fibulin extracellular matrix protein 1)
- EFEMP2 (EGF-like fibulin extracellular matrix protein 2)
- EGFL7 (EGF like domain multiple 7)
- FBLN2 (fibulin 2)
- FBLN5 (fibulin 5)
- GRN (granulin precursor)
- HOMER3 (homer scaffold protein 3)
- LAMB2 (laminin subunit beta 2)
- LTBP4 (latent transforming growth factor beta binding protein 4)
- MARCO (macrophage receptor with collagenous structure)
- NUCB1 (nucleobindin 1)
- PLSCR1 (phospholipid scramblase 1)
- RBPMS (RNA binding protein, mRNA processing factor)
- TRAF3IP3 (TRAF3 interacting protein 3)
- TSNARE1 (t-SNARE domain containing 1)
- TXNDC11 (thioredoxin domain containing 11)
- UBE2I (ubiquitin conjugating enzyme E2 I)

Gene set: Q777G9
viral protein derived from Epstein-Barr virus (strain GD1) (Virus MINT)
